Gene list: synaptic vesicle endocytosis (GO:0048488)
Species: Caenorhabditis elegans
Database: WormEnrichr library GO Biological Process 2018
Set type: genes annotated to a Gene Ontology biological process

Genes (10):
snt-2, inpp-1, snt-1, lpd-3, unc-26, snt-7, unc-11, dyn-1, snt-3, ehs-1
